Transcription factor: AT2G15740
Species: Arabidopsis thaliana
Database: AGRIS AtRegNet

DAP-seq targets, PMID 27203113 (2776):
2-Cys Prx B, 3BETAHSD/D2, 3xHMG-box1, 4CL1, 4CL2, 4CL5, A/N-InvB, AAC2, AAE3, AAE5, AAP1, AAP8, AAR3, ABA2, ABCC14, ABCG1, ABCG16, ABCG19, ABCG21, ABCG31, ABCG32, ABCG37, ABCG6, ABCI10, ABCI18,
ABO5, ABR1, ACA11, ACA4, ACA8, ACR7, ACR8, ACS7, ACX4, ACX5, ACYB-2, ADC2, ADF2, ADF5, ADF9, ADR1, ADT2, ADT4, ADT5, AFR, AGC2-1, AGL78, AGL96, AGO1, AGP20,
AGP7, AGT2, AHG1, AHL1, AHL18, AIF1, AK-LYS1, ALA3, ALDH2C4, ALE2, ALMT9, ALPHA-SNAP2, AMT1;4, ANNAT1, AOS, AP4.3A, APD2, APE2, APM1, APRL5, APRL7, APS1, APS4, APT3, APTX,
APX3, APX6, APY1, APY2, AR401, ARA-2, ARA12, ARA4, ARF10, ARFA1D, ARFB1B, ARFB1C, ARI11, ARI8, ARI9, ARP6, ARR3, ARR4, ASG8, ASPG1, AST91, ASY2, ASY3, AT1G01180, AT1G01250,
AT1G01300, AT1G01355, AT1G01390, AT1G01500, AT1G01540, AT1G01670, AT1G01980, AT1G02405, AT1G02650, AT1G02660, AT1G02670, AT1G02700, AT1G02810, AT1G02816, AT1G02960, AT1G03220, AT1G03230, AT1G03370, AT1G03640, AT1G03687, AT1G03760, AT1G03830, AT1G03890, AT1G04350, AT1G04457,
AT1G04500, AT1G04540, AT1G04680, AT1G04684, AT1G05020, AT1G05136, AT1G05150, AT1G05270, AT1G05310, AT1G05370, AT1G05430, AT1G05577, AT1G05660, AT1G05670, AT1G05920, AT1G06020, AT1G06030, AT1G06340, AT1G06475, AT1G07200, AT1G07210, AT1G07280, AT1G07310, AT1G07400, AT1G07728,
AT1G07795, AT1G07860, AT1G07920, AT1G07930, AT1G08315, AT1G08340, AT1G08592, AT1G09157, AT1G09250, AT1G09390, AT1G09400, AT1G10020, AT1G10390, AT1G10580, AT1G10720, AT1G10880, AT1G11110, AT1G11210, AT1G11220, AT1G11370, AT1G11520, AT1G11740, AT1G11770, AT1G11780, AT1G11800,
AT1G12160, AT1G12244, AT1G12530, AT1G12540, AT1G12663, AT1G12760, AT1G13040, AT1G13360, AT1G13370, AT1G13670, AT1G13820, AT1G14200, AT1G14230, AT1G14250, AT1G14345, AT1G14430, AT1G14686, AT1G14688, AT1G14710, AT1G14910, AT1G15060, AT1G15140, AT1G15430, AT1G15530, AT1G15620,
AT1G15710, AT1G15930, AT1G15970, AT1G16310, AT1G16350, AT1G16790, AT1G17145, AT1G17160, AT1G17270, AT1G17430, AT1G17620, AT1G18210, AT1G18335, AT1G18415, AT1G18530, AT1G19000, AT1G19170, AT1G19190, AT1G19230, AT1G19290, AT1G19310, AT1G19620, AT1G19740, AT1G19900, AT1G20070,
AT1G20100, AT1G20110, AT1G20225, AT1G20240, AT1G20400, AT1G20480, AT1G20490, AT1G20657, AT1G20770, AT1G20890, AT1G21010, AT1G21050, AT1G21260, AT1G21280, AT1G21300, AT1G21680, AT1G21920, AT1G21930, AT1G21940, AT1G21950, AT1G21975, AT1G22010, AT1G22110, AT1G22190, AT1G22330,
AT1G22420, AT1G22540, AT1G22660, AT1G22790, AT1G22882, AT1G23030, AT1G23100, AT1G23130, AT1G23200, AT1G23390, AT1G23710, AT1G24110, AT1G24140, AT1G24220, AT1G24485, AT1G24510, AT1G24530, AT1G24600, AT1G25300, AT1G25370, AT1G25510, AT1G25570, AT1G26160, AT1G26240, AT1G26540,
AT1G27050, AT1G27090, AT1G27120, AT1G27190, AT1G27750, AT1G27820, AT1G28060, AT1G28135, AT1G28140, AT1G28180, AT1G28240, AT1G28390, AT1G28690, AT1G28810, AT1G28815, AT1G29041, AT1G29195, AT1G29530, AT1G29640, AT1G29760, AT1G29980, AT1G30050, AT1G30200, AT1G30280, AT1G30300,
AT1G30475, AT1G30515, AT1G30540, AT1G30550, AT1G30640, AT1G30720, AT1G30740, AT1G30760, AT1G30814, AT1G30860, AT1G31240, AT1G31410, AT1G31710, AT1G31720, AT1G31730, AT1G31900, AT1G31910, AT1G32260, AT1G32430, AT1G32580, AT1G32760, AT1G33250, AT1G33330, AT1G33420, AT1G34020,
AT1G34150, AT1G34200, AT1G34220, AT1G34418, AT1G34570, AT1G34630, AT1G35510, AT1G36050, AT1G42980, AT1G43580, AT1G43860, AT1G44050, AT1G44125, AT1G44890, AT1G45248, AT1G46552, AT1G46554, AT1G47370, AT1G47380, AT1G48100, AT1G48550, AT1G48560, AT1G48698, AT1G48860, AT1G49180,
AT1G49290, AT1G49450, AT1G49520, AT1G49640, AT1G49650, AT1G50470, AT1G50590, AT1G50690, AT1G50720, AT1G50890, AT1G51040, AT1G51160, AT1G51380, AT1G52000, AT1G52210, AT1G52330, AT1G52360, AT1G52600, AT1G52620, AT1G52670, AT1G52990, AT1G53060, AT1G53110, AT1G53260, AT1G53290,
AT1G53540, AT1G53645, AT1G53770, AT1G53980, AT1G54010, AT1G54110, AT1G54200, AT1G54740, AT1G54920, AT1G55040, AT1G55045, AT1G55152, AT1G55380, AT1G55450, AT1G56020, AT1G56220, AT1G56300, AT1G56350, AT1G56670, AT1G59453, AT1G59910, AT1G59970, AT1G60240, AT1G60420, AT1G60580,
AT1G60770, AT1G60783, AT1G61030, AT1G61410, AT1G61600, AT1G61700, AT1G61790, AT1G61890, AT1G62050, AT1G62120, AT1G62305, AT1G62320, AT1G62370, AT1G62420, AT1G62422, AT1G62660, AT1G62680, AT1G62820, AT1G63840, AT1G63850, AT1G64185, AT1G64430, AT1G64450, AT1G65720, AT1G65820,
AT1G66130, AT1G66345, AT1G66540, AT1G66553, AT1G66760, AT1G66810, AT1G67160, AT1G67300, AT1G67390, AT1G67460, AT1G67570, AT1G67750, AT1G67920, AT1G68180, AT1G68200, AT1G68340, AT1G68380, AT1G68526, AT1G68568, AT1G69630, AT1G69710, AT1G69860, AT1G69910, AT1G69980, AT1G69990,
AT1G70000, AT1G70360, AT1G70720, AT1G70770, AT1G71060, AT1G71170, AT1G71290, AT1G71950, AT1G71970, AT1G72090, AT1G72100, AT1G72140, AT1G72200, AT1G72350, AT1G72620, AT1G72790, AT1G72810, AT1G72820, AT1G72890, AT1G73050, AT1G73170, AT1G73180, AT1G73440, AT1G73480, AT1G73510,
AT1G73580, AT1G73740, AT1G73875, AT1G73885, AT1G74070, AT1G74780, AT1G75000, AT1G75230, AT1G75360, AT1G75388, AT1G75400, AT1G75460, AT1G75590, AT1G75620, AT1G75800, AT1G75810, AT1G75890, AT1G76050, AT1G76110, AT1G76140, AT1G76240, AT1G76250, AT1G76600, AT1G76880, AT1G77122,
AT1G77200, AT1G77420, AT1G77520, AT1G77655, AT1G77660, AT1G77730, AT1G77780, AT1G77790, AT1G77840, AT1G77930, AT1G78040, AT1G78060, AT1G78140, AT1G78172, AT1G78210, AT1G78280, AT1G78310, AT1G78640, AT1G78790, AT1G78820, AT1G78840, AT1G79060, AT1G79420, AT1G80030, AT1G80130,
AT1G80200, AT1G80400, AT1G80440, AT1G80470, AT1G80580, AT1G80620, AT1G80630, AT1G80780, AT1G80850, AT2G01008, AT2G01020, AT2G01023, AT2G01090, AT2G01410, AT2G01540, AT2G01920, AT2G01990, AT2G02061, AT2G02520, AT2G02630, AT2G02960, AT2G02970, AT2G03000, AT2G03360, AT2G03410,
AT2G03900, AT2G05755, AT2G05790, AT2G05810, AT2G05812, AT2G07687, AT2G08986, AT2G13420, AT2G14710, AT2G15300, AT2G15600, AT2G15630, AT2G15910, AT2G15980, AT2G16760, AT2G17010, AT2G17860, AT2G17880, AT2G18090, AT2G18162, AT2G18245, AT2G18480, AT2G18620, AT2G18840, AT2G19180,
AT2G19320, AT2G19350, AT2G19572, AT2G19790, AT2G19940, AT2G20010, AT2G20110, AT2G21380, AT2G21990, AT2G22600, AT2G22720, AT2G22790, AT2G22795, AT2G22890, AT2G23020, AT2G23330, AT2G23440, AT2G23450, AT2G23690, AT2G23755, AT2G23780, AT2G23790, AT2G23970, AT2G24030, AT2G24240,
AT2G24255, AT2G24310, AT2G24460, AT2G24550, AT2G24800, AT2G24945, AT2G24990, AT2G25130, AT2G25250, AT2G25280, AT2G25310, AT2G25460, AT2G25740, AT2G26030, AT2G26695, AT2G26920, AT2G27080, AT2G27180, AT2G27200, AT2G27310, AT2G27830, AT2G28080, AT2G28090, AT2G28200, AT2G28310,
AT2G28450, AT2G29660, AT2G29780, AT2G29970, AT2G30050, AT2G30120, AT2G30362, AT2G30505, AT2G30530, AT2G30550, AT2G31390, AT2G31600, AT2G31800, AT2G31810, AT2G32070, AT2G32220, AT2G32450, AT2G32730, AT2G32970, AT2G33160, AT2G33180, AT2G33320, AT2G33430, AT2G34380, AT2G34540,
AT2G34610, AT2G34620, AT2G35200, AT2G35330, AT2G35820, AT2G36320, AT2G36470, AT2G37000, AT2G37035, AT2G37290, AT2G37530, AT2G37585, AT2G37880, AT2G37960, AT2G38390, AT2G38570, AT2G38580, AT2G38680, AT2G38820, AT2G39210, AT2G39500, AT2G39518, AT2G39580, AT2G39795, AT2G39980,
AT2G40116, AT2G40120, AT2G40230, AT2G40240, AT2G40650, AT2G40800, AT2G40860, AT2G41000, AT2G41120, AT2G41160, AT2G41640, AT2G41760, AT2G41790, AT2G41800, AT2G41960, AT2G41990, AT2G42110, AT2G42350, AT2G42390, AT2G42720, AT2G43030, AT2G43310, AT2G43465, AT2G43540, AT2G44010,
AT2G44030, AT2G44130, AT2G44140, AT2G44310, AT2G44360, AT2G44600, AT2G44660, AT2G44700, AT2G44870, AT2G45010, AT2G45060, AT2G45120, AT2G45220, AT2G45315, AT2G45434, AT2G45460, AT2G45600, AT2G45610, AT2G45630, AT2G45700, AT2G45720, AT2G45730, AT2G45750, AT2G46150, AT2G46170,
AT2G46520, AT2G46620, AT2G46735, AT2G46780, AT2G46850, AT2G46900, AT2G46915, AT2G46940, AT2G46995, AT2G47020, AT2G47350, AT2G47360, AT2G47440, AT2G47500, AT2G47560, AT2G47670, AT2G47680, AT2G47710, AT2G47960, AT2G47970, AT3G01015, AT3G01085, AT3G01170, AT3G01210, AT3G01430,
AT3G01450, AT3G01590, AT3G01750, AT3G02340, AT3G02430, AT3G03100, AT3G03170, AT3G03410, AT3G03440, AT3G03460, AT3G03550, AT3G03570, AT3G03680, AT3G03980, AT3G03990, AT3G04010, AT3G04050, AT3G04140, AT3G04160, AT3G04640, AT3G04930, AT3G05170, AT3G05450, AT3G05470, AT3G05510,
AT3G05545, AT3G05685, AT3G06200, AT3G06240, AT3G06470, AT3G06480, AT3G06610, AT3G06620, AT3G07120, AT3G07180, AT3G07320, AT3G07350, AT3G07480, AT3G07570, AT3G07580, AT3G07820, AT3G08780, AT3G08870, AT3G08930, AT3G09030, AT3G09430, AT3G09480, AT3G09540, AT3G09580, AT3G09930,
AT3G10030, AT3G10510, AT3G10610, AT3G11100, AT3G11150, AT3G11385, AT3G11420, AT3G11690, AT3G11920, AT3G12350, AT3G12410, AT3G12430, AT3G12440, AT3G12470, AT3G13420, AT3G13650, AT3G14060, AT3G14240, AT3G14320, AT3G14700, AT3G14960, AT3G15010, AT3G15160, AT3G15260, AT3G15359,
AT3G15530, AT3G15604, AT3G15740, AT3G15780, AT3G15800, AT3G15810, AT3G15920, AT3G16210, AT3G16510, AT3G16990, AT3G17070, AT3G17080, AT3G17100, AT3G17550, AT3G17710, AT3G18020, AT3G18170, AT3G18230, AT3G18350, AT3G18535, AT3G18840, AT3G18870, AT3G18930, AT3G18950, AT3G18960,
AT3G19460, AT3G19680, AT3G19780, AT3G20015, AT3G20170, AT3G20510, AT3G21100, AT3G21120, AT3G21290, AT3G21330, AT3G21660, AT3G21781, AT3G22100, AT3G22340, AT3G22410, AT3G22560, AT3G22720, AT3G23170, AT3G23605, AT3G23740, AT3G23770, AT3G23840, AT3G23960, AT3G24040, AT3G24070,
AT3G24080, AT3G24093, AT3G24230, AT3G24518, AT3G24670, AT3G24680, AT3G24730, AT3G24760, AT3G24927, AT3G25160, AT3G25600, AT3G25640, AT3G25700, AT3G25840, AT3G25950, AT3G26050, AT3G26370, AT3G26510, AT3G26580, AT3G26910, AT3G26950, AT3G27050, AT3G27250, AT3G27270, AT3G27330,
AT3G27520, AT3G27540, AT3G27880, AT3G28270, AT3G28350, AT3G28412, AT3G28918, AT3G28958, AT3G29075, AT3G29260, AT3G29680, AT3G30834, AT3G32940, AT3G33055, AT3G33058, AT3G36659, AT3G41761, AT3G41979, AT3G42725, AT3G43690, AT3G43890, AT3G44326, AT3G44690, AT3G44970, AT3G45210,
AT3G45443, AT3G45620, AT3G45770, AT3G46050, AT3G46070, AT3G46570, AT3G46990, AT3G47040, AT3G47510, AT3G48020, AT3G48344, AT3G48400, AT3G48460, AT3G48800, AT3G48980, AT3G49051, AT3G49200, AT3G49210, AT3G49220, AT3G49340, AT3G49770, AT3G49790, AT3G49800, AT3G49900, AT3G49950,
AT3G50337, AT3G50370, AT3G50380, AT3G50390, AT3G50790, AT3G50835, AT3G50850, AT3G50860, AT3G51010, AT3G51110, AT3G51890, AT3G51990, AT3G52030, AT3G52060, AT3G52120, AT3G52480, AT3G52490, AT3G52605, AT3G52610, AT3G52710, AT3G53360, AT3G53370, AT3G53380, AT3G53470, AT3G53810,
AT3G54200, AT3G54390, AT3G54440, AT3G54550, AT3G55070, AT3G55140, AT3G55640, AT3G55700, AT3G55840, AT3G56030, AT3G56270, AT3G56360, AT3G56460, AT3G56720, AT3G56770, AT3G56820, AT3G57100, AT3G57120, AT3G57340, AT3G57400, AT3G57490, AT3G57500, AT3G57540, AT3G57810, AT3G57890,
AT3G57980, AT3G58140, AT3G58430, AT3G58510, AT3G58630, AT3G58795, AT3G59052, AT3G59150, AT3G59480, AT3G59660, AT3G59880, AT3G59910, AT3G59940, AT3G59950, AT3G60080, AT3G60110, AT3G60200, AT3G60410, AT3G60440, AT3G60450, AT3G60480, AT3G60490, AT3G60520, AT3G60580, AT3G60670,
AT3G60680, AT3G60690, AT3G60750, AT3G60897, AT3G60965, AT3G60972, AT3G61028, AT3G61160, AT3G61180, AT3G61300, AT3G61340, AT3G61490, AT3G61550, AT3G61560, AT3G61680, AT3G61715, AT3G61840, AT3G62200, AT3G62240, AT3G62570, AT3G62640, AT3G62820, AT3G63095, AT4G00030, AT4G00300,
AT4G00305, AT4G00610, AT4G00870, AT4G01000, AT4G01040, AT4G01200, AT4G01380, AT4G01460, AT4G01570, AT4G01590, AT4G01650, AT4G01870, AT4G02220, AT4G02250, AT4G02320, AT4G02340, AT4G02400, AT4G02405, AT4G02410, AT4G02420, AT4G02660, AT4G02740, AT4G02820, AT4G03010, AT4G03030,
AT4G03340, AT4G03364, AT4G03540, AT4G03565, AT4G03820, AT4G03965, AT4G04990, AT4G05018, AT4G05070, AT4G05150, AT4G05160, AT4G05497, AT4G05500, AT4G06700, AT4G07933, AT4G08110, AT4G08170, AT4G08330, AT4G08455, AT4G08867, AT4G08953, AT4G09040, AT4G09630, AT4G10490, AT4G10630,
AT4G10650, AT4G10750, AT4G10790, AT4G10950, AT4G11160, AT4G11230, AT4G11450, AT4G11610, AT4G11845, AT4G12010, AT4G12240, AT4G12340, AT4G13110, AT4G13210, AT4G13270, AT4G13370, AT4G13500, AT4G13630, AT4G13965, AT4G14020, AT4G14240, AT4G14385, AT4G14920, AT4G14930, AT4G15010,
AT4G15240, AT4G15475, AT4G15650, AT4G15715, AT4G15740, AT4G15975, AT4G15980, AT4G16180, AT4G16460, AT4G16490, AT4G16563, AT4G16640, AT4G16650, AT4G16670, AT4G17070, AT4G17140, AT4G17420, AT4G17620, AT4G17650, AT4G17700, AT4G17780, AT4G17800, AT4G17840, AT4G17975, AT4G18000,
AT4G18060, AT4G18335, AT4G18380, AT4G18490, AT4G18950, AT4G19110, AT4G19112, AT4G19390, AT4G19740, AT4G19800, AT4G19900, AT4G20040, AT4G20080, AT4G20330, AT4G20700, AT4G20820, AT4G20980, AT4G21660, AT4G21903, AT4G21920, AT4G21926, AT4G22170, AT4G22240, AT4G22250, AT4G22530,
AT4G22580, AT4G22650, AT4G22758, AT4G22760, AT4G22770, AT4G22810, AT4G22980, AT4G23490, AT4G23540, AT4G23820, AT4G24030, AT4G24050, AT4G24130, AT4G24480, AT4G24730, AT4G24805, AT4G25390, AT4G25770, AT4G25835, AT4G26020, AT4G26130, AT4G26370, AT4G26410, AT4G26542, AT4G26670,
AT4G26795, AT4G26830, AT4G27020, AT4G27840, AT4G27852, AT4G28230, AT4G28350, AT4G28550, AT4G28780, AT4G29000, AT4G29120, AT4G29260, AT4G29276, AT4G29420, AT4G29450, AT4G29480, AT4G29550, AT4G29590, AT4G29780, AT4G29790, AT4G29930, AT4G30097, AT4G30250, AT4G30350, AT4G30370,
AT4G30390, AT4G30540, AT4G30640, AT4G30790, AT4G30840, AT4G30940, AT4G31130, AT4G31340, AT4G31510, AT4G31760, AT4G31790, AT4G31890, AT4G32130, AT4G32272, AT4G32290, AT4G32460, AT4G32560, AT4G32800, AT4G33070, AT4G33100, AT4G33440, AT4G33760, AT4G33870, AT4G33905, AT4G33980,
AT4G33985, AT4G34588, AT4G34630, AT4G34750, AT4G35130, AT4G35240, AT4G35360, AT4G35720, AT4G35850, AT4G35985, AT4G36010, AT4G36032, AT4G36140, AT4G36210, AT4G36270, AT4G36370, AT4G36520, AT4G36640, AT4G36660, AT4G36750, AT4G37022, AT4G37210, AT4G37250, AT4G37420, AT4G37432,
AT4G37480, AT4G37553, AT4G37660, AT4G37690, AT4G37895, AT4G38030, AT4G38050, AT4G38080, AT4G38150, AT4G38670, AT4G38690, AT4G38781, AT4G38840, AT4G39290, AT4G39360, AT4G39404, AT4G39630, AT4G39670, AT4G39820, AT4G39830, AT4G39880, AT4G39955, AT4G39970, AT59, AT5G01175,
AT5G01215, AT5G01420, AT5G01650, AT5G01760, AT5G01780, AT5G02050, AT5G02090, AT5G02280, AT5G02420, AT5G02430, AT5G02450, AT5G02570, AT5G02590, AT5G02640, AT5G02650, AT5G02970, AT5G02990, AT5G03020, AT5G03110, AT5G03130, AT5G03140, AT5G03230, AT5G03345, AT5G03377, AT5G03380,
AT5G03560, AT5G03660, AT5G03870, AT5G04050, AT5G04310, AT5G04390, AT5G04480, AT5G04500, AT5G04520, AT5G04680, AT5G04750, AT5G04960, AT5G04970, AT5G05110, AT5G05250, AT5G05750, AT5G06040, AT5G06280, AT5G06380, AT5G06410, AT5G07140, AT5G07170, AT5G07360, AT5G07730, AT5G07810,
AT5G08060, AT5G08090, AT5G08240, AT5G08770, AT5G09450, AT5G09760, AT5G09800, AT5G09820, AT5G09890, AT5G10120, AT5G10150, AT5G10340, AT5G10700, AT5G10730, AT5G10760, AT5G10770, AT5G10830, AT5G10900, AT5G10980, AT5G10990, AT5G11090, AT5G11310, AT5G11500, AT5G11570, AT5G11720,
AT5G11780, AT5G11870, AT5G12100, AT5G12190, AT5G12400, AT5G12920, AT5G12940, AT5G13520, AT5G13610, AT5G13720, AT5G13810, AT5G13845, AT5G14230, AT5G14280, AT5G14370, AT5G14430, AT5G14560, AT5G14680, AT5G14720, AT5G14730, AT5G14840, AT5G14900, AT5G15070, AT5G15220, AT5G15260,
AT5G15400, AT5G15820, AT5G16200, AT5G16210, AT5G16235, AT5G16280, AT5G16300, AT5G16420, AT5G16453, AT5G16550, AT5G16810, AT5G17110, AT5G17120, AT5G17270, AT5G17840, AT5G17980, AT5G18140, AT5G18200, AT5G18245, AT5G18340, AT5G18900, AT5G18980, AT5G19120, AT5G19170, AT5G19340,
AT5G19860, AT5G19890, AT5G19960, AT5G20050, AT5G20670, AT5G20790, AT5G20870, AT5G21070, AT5G21080, AT5G21100, AT5G21900, AT5G22070, AT5G22080, AT5G22160, AT5G22170, AT5G22180, AT5G22580, AT5G22870, AT5G23100, AT5G23170, AT5G23235, AT5G23680, AT5G23700, AT5G23850, AT5G23950,
AT5G24460, AT5G24970, AT5G25070, AT5G25280, AT5G25930, AT5G26350, AT5G26600, AT5G26610, AT5G26720, AT5G26731, AT5G27460, AT5G27710, AT5G27750, AT5G27920, AT5G28040, AT5G28050, AT5G28150, AT5G28500, AT5G30490, AT5G31804, AT5G33399, AT5G35111, AT5G35730, AT5G35760, AT5G35970,
AT5G36160, AT5G37130, AT5G37270, AT5G37400, AT5G37490, AT5G38300, AT5G38690, AT5G38700, AT5G38710, AT5G38720, AT5G39000, AT5G39010, AT5G39020, AT5G39090, AT5G39250, AT5G39560, AT5G39570, AT5G39920, AT5G40140, AT5G40150, AT5G40460, AT5G40530, AT5G40645, AT5G40660, AT5G40670,
AT5G40720, AT5G40800, AT5G41120, AT5G41130, AT5G41320, AT5G41330, AT5G41420, AT5G41580, AT5G41670, AT5G41810, AT5G41920, AT5G41992, AT5G42050, AT5G42200, AT5G42440, AT5G42470, AT5G42570, AT5G42660, AT5G43035, AT5G43140, AT5G43450, AT5G43460, AT5G43540, AT5G43725, AT5G43830,
AT5G43950, AT5G44005, AT5G44080, AT5G44170, AT5G44350, AT5G44760, AT5G45170, AT5G45200, AT5G45275, AT5G45360, AT5G45530, AT5G45630, AT5G45700, AT5G45840, AT5G46080, AT5G46105, AT5G46170, AT5G46530, AT5G46550, AT5G46630, AT5G47000, AT5G47030, AT5G47400, AT5G47420, AT5G47435,
AT5G47970, AT5G48430, AT5G48730, AT5G49110, AT5G49448, AT5G49800, AT5G49945, AT5G50120, AT5G50170, AT5G50175, AT5G50360, AT5G50420, AT5G50450, AT5G50460, AT5G51180, AT5G51380, AT5G51670, AT5G51795, AT5G51900, AT5G51950, AT5G52020, AT5G52030, AT5G52410, AT5G52500, AT5G52530,
AT5G52540, AT5G52580, AT5G52890, AT5G52970, AT5G53050, AT5G53110, AT5G53635, AT5G53650, AT5G53680, AT5G54040, AT5G54148, AT5G54240, AT5G54300, AT5G54585, AT5G54720, AT5G55040, AT5G55100, AT5G55180, AT5G55510, AT5G55830, AT5G55893, AT5G56160, AT5G56865, AT5G56880, AT5G56980,
AT5G57035, AT5G57070, AT5G57100, AT5G57181, AT5G57370, AT5G58510, AT5G58520, AT5G58530, AT5G58620, AT5G58660, AT5G58680, AT5G58750, AT5G59060, AT5G59070, AT5G59100, AT5G59210, AT5G59400, AT5G59480, AT5G59690, AT5G59732, AT5G59760, AT5G60060, AT5G60250, AT5G60260, AT5G60680,
AT5G60820, AT5G61360, AT5G61390, AT5G61510, AT5G61530, AT5G61540, AT5G61680, AT5G61800, AT5G61820, AT5G61880, AT5G62240, AT5G62350, AT5G62360, AT5G62560, AT5G62580, AT5G62770, AT5G62820, AT5G62860, AT5G62865, AT5G63130, AT5G63135, AT5G63180, AT5G63190, AT5G63300, AT5G63350,
AT5G63370, AT5G63520, AT5G64010, AT5G64110, AT5G64230, AT5G64572, AT5G64600, AT5G64640, AT5G65220, AT5G65250, AT5G65290, AT5G65300, AT5G65305, AT5G65370, AT5G65380, AT5G65440, AT5G65480, AT5G65490, AT5G65495, AT5G65570, AT5G65660, AT5G65820, AT5G65860, AT5G66480, AT5G66558,
AT5G66650, AT5G66770, AT5G66790, AT5G66810, AT5G66860, AT5G66900, AT5G67150, AT5G67200, AT5G67290, AT5G67350, AT5G67411, AT5G67430, AT5G67510, AT5G67550, ATAB2, ATAF1, ATAN11, ATARCA, ATATH8, ATBETAFRUCT4, ATBFRUCT1, ATCHX13, ATCTH, ATE1, ATE2,
ATERDJ3B, ATG18C, ATGRIP, ATH13, ATI2, ATL15, ATL2, ATL4, ATL43, ATL5, ATL6, ATLIG4, ATLP-1, ATMDAR2, ATMIN7, ATP5, ATPD, ATPMEPCRB, ATPMEPCRC, ATPMEPCRD, AtPOT1b, ATRER1C1, AtSPO22, ATU2AF65A, ATZW10,
AUD1, AUF1, AUG2, AUX1, AVP1, AZG1, BAG1, BAM1, BAP1, BASL, BBX16, BCS1, BEH1, BETA-OHASE 1, BGAL16, BGAL7, BGLU15, BGLU16, bHLH121, bHLH39, BI1, BKI1, BLOS1, BOA, BOR1,
BPC1, BPM2, BPM3, BR6OX2, BRG1, BRG2, BRG3, BRXL4, BS14A, BSK10, BSK9, BT2, BT4, BTI2, BTS, BUD2, bZIP1, BZIP17, bZIP2, BZIP25, BZIP28, BZIP34, bZIP44, BZIP49, bZIP6,
CAD5, CAF1, CAF1a, CAF1b, CALS5, CAM3, CAMS1, CAO, CAT7, CAT9, CBP60G, CCD7, CCD8, CCMH, CCR1, CCR3, CCS52A2, CDA1, CDG1, CDKD1;1, CDPK1, CDPK2, CEG, CER1, CER2,
CER9, CESA4, CHLM, CHR23, CHR5, CHX2, CHX20, CHX26, CHX3, CHX9, CIA2, CID6, CINV2, CIP8, CIPK12, CIPK16, CIPK19, CIPK20, CIPK22, CIPK4, CIPK5, CIPK7, CK1, CKA2, CKA3,
CKB1, CKB2, CKS1, CKX4, CKX7, CLE1, CLE9, CLPP4, CLPR4, CLT1, CLT3, CLV1, CLV2, CML42, CMPG1, CMPG2, CNI1, CNX3, COAD, COBL11, COBL7, COL3, COL4, COPT3, COR413-PM2,
CP1, cpHsc70-2, CPK13, CPK18, CPK20, CPL5, CPR1, CPSRP54, CRCK1, CRF1, CRF2, CRF6, CRF7, CRF8, CRH1, CRK32, CRK36, CRK38, CRR21, CRR42, CRSH, CRT1, CRT1a, CSLD1, CSLD5,
CSLD6, CSY3, CTL2, CUC3, CXE17, CXE18, CXE20, CXE5, CYC1BAT, CYC3B, CYCB1;4, CYCJ18, CYP705A21, CYP708A2, CYP710A1, CYP710A2, CYP71B10, CYP76G1, CYP77A4, CYP77A9, CYP81D8, CYP81F4, CYP86A1, CYP86A2, CYP86A4,
CYP86A8, CYP86B1, CYP86C2, CYP86C3, CYP89A2, CYP90D1, CYP94C1, CYP94D2, DABB1, DAD1, DAN1, DAR5, DBP1, DCI1, DCP5-L, DEG1, DER1, DFB, DGL1, DGR2, DI21, DIC3, DIN10, DJ1B, DL3,
DND1, DPA4, DPMS3, DR4, DRG1, DRIP2, DRP3B, DSS1(I), DUF2, DWA3, E1 ALPHA, E2F3, EDA18, EDA35, EDA9, EDE1, EDF3, EDL3, EDS16, EIF2 ALPHA, EIF3G1, eIFiso4G1, EIP9, ELF4-L1, ELF9,
ELI3-1, ELI3-2, ELIP1, ELIP2, ELM1, EMB1075, emb1129, emb1187, EMB1241, EMB1789, EMB2261, EMB2279, EMB25, EMB2656, EMB2770, EMB2804, EMB3113, EMB3114, EMB3119, EMB3123, EMB93, EMB976, EME1B, EML1, ENODL22,
ERCC1, ERD1, ERD7, ERF1, ERF13, ERF2, ERF3, ERF4, ERF5, ERF6, ERF7, ERF8, ERF9, ERO1, ERS2, ETL1, ETP1, ETR1, ETT, EXL2, EXO70B2, EXO70C1, EXO70D1, EXO70D3, EXO70F1,
EXO70G1, EXO70H3, EXO70H4, EXO70H7, EXO70H8, EXPA9, F8H, FAB1D, FACE2, FAH1, FBA2, FBA6, FBA8, FBH2, FBL17, FBP, FCLY, FH6, FIP2, FKBP15-2, FLA18, FLA2, FLA20, FLP, FLS1,
FMO1, FP3, FRA3, FRL1, FRO2, FRUCT5, FTM1, FTRA1, FTRA2, FTSH6, ftsh7, ftsh9, FUS6, FUT11, FYPP3, G1, GAD, GAD4, GAE1, GAE2, GAE5, GAI, GALS1, GALS3, GAMMA CAL2,
GAMT1, GAMT2, GASA1, GASA3, GATA1, GATA2, GATA4, GATA5, GATA6, GATA7, GATA9, GATL3, GATL5, GATL6, GATL7, GAUT11, GBF6, GCL1, GCL2, GDPD4, GEM, GEX3, GGP3, GGT2, GH3.3,
GH9A1, GH9B18, GIP2, GLB3, GLDP1, GLDP2, GLK2, GLP10, GNA1, GolS3, GONST4, GPAT6, GPP1, GPRI1, GPT2, GRF1, GRXS13, GS1, GSL05, GSL8, GSO1, GSO2, GSTF6, GSTU11, GT18,
GT72B1, GTE2, GTR1, GulLO6, GUN5, HAE, HAI1, HAM1, HAM2, HAM4, HAP8, HB-7, HB16, HB17, HB25, HCC1, HCT, HDA08, HDA2, HDA6, HDG4, HINT 2, HIPP25, HLS1, HMA1,
HMA5, HMG1, HMGA, HMGB6, HON4, HOS3-1, HPR3, HSF A4A, HSFA6B, HSFB2A, HSP17.6A, Hsp70-2, Hsp70b, HSPRO2, ICK5, ICU2, IDD12, IKU2, IMPA-6, IND, ING1, IPT1, IPT5, IPT6, iqd15,
IQD22, IRX14, IRX15, IRX15-L, ISPF, ISU1, JAC1, JP630, KAB1, KAC2, KAI2, KAT3, KCO6, KCS19, KCS3, KEA5, KIWI, KMS1, KNU, KRP2, KUF1, KUP7, LAC1, LAC10, LAC12,
LACS7, LAS, LBA1, LBD38, LBD41, LCBK1, LCR43, LCR84, LECRKA4.1, LECRKA4.3, LEJ2, LGT8, LHCA4, LHCB4.1, LHT1, LHT7, LINC1, LOJ, LON2, LOX1, LOX5, LPLAT1, LPPbeta, LPR2, LQY1,
LRX3, LSH10, LTA2, LWD2, M10, MAB1, MAKR6, maMYB, MAPKKK14, MAPKKK16, MAPKKK17, MAPKKK18, MAPKKK19, MAPKKK20, MAPKKK5, MAPKKK9, MAX2, MBD6, MBD8, MBF1A, MBF1C, MC4, MC9, MCCA, MDA1,
MDAR4, MDAR6, MDH, MEE11, MEE18, MEE23, MEE31, MEE49, MEF3, MES5, MES9, MGP1, MGT10, MGT6, Mik, MIND, MIR417, MIR866, MIZ1, MKK10, MMP, MOR1, MORF4, MOS6, MOT1,
MP, MPK3, MRB1, MRH1, MRPL11, mSFC1, MSH4, MSH5, MSL4, MSRB3, MSS1, MSS3, MTA, MTHSC70-2, MTM1, MTN1, MTO2, MUR3, MYB112, MYB2, MYB3, MYB49, MYB4R1, MYB51, MYB6,
MYB73, MYBL2, MYBR1, NAC003, NAC019, NAC032, NAC048, NAC100, NAC102, NAC3, NAI2, NAKR3, NAS2, NBP35, NCED4, NCED5, NCED9, NDP1, NEK6, NF-YB13, NF-YB3, NFS1, NFU2, NHL2, NHX3,
NHX8, NIA1, NIA2, NIG1, NIMIN-2, NLP1, NMNAT, NOA1, NP1, NPC1, NPC4, NPC6, NPH3, NPL41, NRAMP2, NRPB6A, NRPB6B, NRPD2B, NRPE5, NRS/ER, NRT1.1, NRT2.7, NSL1, NSP5, NST1,
NTMC2T4, NTMC2T6.2, NTRB, NUDT17, NUDT4, NUDX1, NYE1, OBP4, OCT2, OEP7, OFP12, OFP13, OFP18, OLI2, OPT1, OPT4, ORP1D, ORP4C, OTP43, OTP80, OXP1, OZF1, OZF2, p24delta5, P58IPK,
P5CS1, P5CS2, PAD4, PAF1, PAH2, PAL1, PAL2, PAL3, PAO3, PAP13, PBP1, PBRP, PBS3, PCL1, PCME, PCR1, PCS2, PD1, pde194, PDE320, PDF2.1, PDH-E1 BETA, PDIL1-2, PDIL1-3, PDIL1-5,
PDLP3, PDLP6, PDLP8, PDV1, pEARLI4, PEN2, PEX11C, PEX22, PFI, PFK6, PG2, PGA4, PGAZAT, PGDH, PGGT-I, PGLCT, PGSIP5, PGSIP7, PHB4, PHI-1, Phox1, PHR2, PHS1, PHT1;5, PHT1;9,
PI-4KBETA2, PID2, PIL5, PIMT1, PIN3, PIP5K2, PIRL1, PIRL9, PK3, PLA-I{beta]2, PLA-I{gamma}1, PLA2-BETA, PLDDELTA, PLDP2, PLL2, PLL4, PLL5, PLP6, PLP8, PMAT1, PMD2, PME1, PME38, PME5, PMEPCRF,
PMI1, POP1, POR, PP2-B1, PP2-B10, PP2A-1, PP2A-2, PP2C5, PPa2, PPCK2, PRA1.B3, PRA1.B4, PRA1.E, PRA1.G2, PRA8, PRP39, PRT1, PS2, PSAT1, PSB28, PSD2, PUB17, PUB19, PUB24, PUB25,
PUB29, PUB39, PUP14, PUP15, PXY, PYL3, PYL4, PYL5, PYL6, PYR1, PyrD, QKY, QQT1, QSOX1, QWRF2, QWRF9, RAB18, RABA1e, RABA3, RABA4D, RABA4E, RABA5b, RABA5d, RABA5E, RALFL24,
RALFL33, RALFL34, RAP2.12, RAP2.4, Rap2.6L, RAT5, RAV1, RAV2, RBL3, RBOH F, RBOHA, RBOHB, RD22, RDUF1, RDUF2, RECQI1, RFC3, RFI2, RGA1, RGL1, RGL2, RGL3, RGP2, RHL41, RHS12,
RHS14, RING, RING1, RKP, RLK, RLP23, RLP44, RMA3, RNS2, ROC1, ROH1, ROP9, ROPGAP3, ROS3, ROXY1, RP1, RPA70D, RPD1, RPI2, RPL21C, rps15ab, RSH4, RSW10, RTFL10, RTL3,
RTNLB3, RUG3, RUP1, RUP2, RWA1, S1P, SAG20, SAG29, SAMC1, SAR1B, SAR2, SARD1, SAUR21, SBT1.3, SBT3.5, SCAMP5, SCL28, SCL8, SCO3, SCPL49, SDD1, SDIR1, SDR4, SDR5, SE,
SEC3B, SEC6, SEC61 BETA, SEF, SERAT1;1, SETH1, SETH6, SEX1, SHB, SHD, SHL1, SHM4, SHM7, SHOC1, SHR, SHS1, SHV2, SHW1, SIEL, SIK1, SIP1, SIP1A, SK13, SK16, SK19,
SK3, SK4, SK5, SKIP2, SKIP3, SKIP6, sks18, SLD2, SLP2, SMO1-1, SMO1-2, SMT3, SNF7.1, SNOR30, SNRK2.2, SNRK2.3, SOB3, SOS1, SOS2, SOS5, SOT16, SOT17, SP1L2, SPD1, SPHK1,
SPL8, SPX1, SPX2, SRC2, SRO2, SRO3, SRX, SS1, ST2A, STP1, STP12, STT3B, SUC5, SULTR3;2, SUR1, SUS1, SUV2, SWEETIE, SWI1, SYN1, SYNC1, SYP122, SYP123, SYP43, SYP72,
TAAC, TAF4, TAF7, TAG1, TAP38, TAR1, TBL12, TBL41, TBL8, TCH2, TCP14, TCP8, TCP9, TDP1, TEL1, TEM1, THI1, Tic20-II, Tic22-IV, TIFY10B, TIL1, TINY2, TIP2, TLP7, TLP8,
TMAC2, TMM, TO1, TO2, TOE2, TOM22-I, TOM3, TOPP7, TPK4, TPP, TPR1, TPR15, TPS1, TPS11, TRANS11, TRB1, TRH1, TRM11, TRM24, TRM25, TRM27, TRP1, TRS120, TRX-M4, TRX2,
TSB1, TSC10A, TSC10B, TSO2, TSPO, TT7, TTA1, TTG1, TTL, TTN5, TTR1, TUB4, TUB8, TY1, ty2, U11/U12-31K, U3B, UBA1, UBC30, UBC35, UBP11, UBP13, UBP20, UBP6, UBP8,
UBQ10, UCN, UCNL, UCP5, UGP3, UGT71C3, UGT71C4, UGT72B3, UGT72E1, UGT72E2, UGT73B3, UGT75B2, UGT78D2, UGT78D3, UGT84A3, ULP1D, UMAMIT1, UMAMIT40, UMAMIT45, UNE1, UNE11, UNE17, UNE18, UNE5, UNE9,
UPL5, UPL6, UTR3, UVH3, VAMP712, VAMP723, VAP27-1, VAP27-2, VCL1, VEP1, VFB1, VFB2, VGD1, VIN3, VIP1, VIP3, VPS11, VPS20.1, VPS26A, VPS28-1, VSR3, WAG2, WAVH1, WAVH2, WDR5b,
WIP2, WNK2, WNK8, WPP1, WRI4, WRKY3, WRKY30, WRKY71, WRKY75, XF1, XIJ, XSP1, XT1, XXT3, XYL4, YKT61, YSL2, YUC5, YUC8, ZCW7, ZF2, ZF3, ZFP3, ZFP5, ZIP3,
ZYP1a
